# miR-151-5p (seed CGAGGAG)

Organism: Homo sapiens
Source: TargetScanHuman 8.0
Method: default predictions from seed matches in 3' UTRs; a lower score predicts stronger repression

Members: hsa-miR-151a-5p UCGAGGAGCUCACAGUCUAGU; hsa-miR-151b UCGAGGAGCUCACAGUCU

Cumulative weighted context++ score -0.4 or lower (4):
N4BP1, RALGAPA1, ST20-AS1, VIRMA

Score from -0.4 to -0.2 (5):
CASZ1, IL1RAPL1, FBXO28, SOX12, MTX3

Score weaker than -0.2, or not scored (1):
- ASB6 (ankyrin repeat and SOCS box containing 6)
